Organism: Homo sapiens
Source: Enrichr library Rare Diseases AutoRIF ARCHS4 Predictions
Set type: genes associated with a disease
Resource: https://amp.pharm.mssm.edu/geneshot/

Genes (200):
CFAP69, TUT7, CYB5R4, RP11-848G14.5, RCE1, NHSL2, RP11-578O24.2, SPATA6, LAT2, CBFA2T2, PCF11, CRLF3, MCCD1, CA5B, SSH2, DDX60L, TMEM71, LILRA6, CCDC122, IL3RA, TTC34, GSG1, LRRC24, TLR2, AOAH,
CCDC158, LRTM3, FBXO15, FZR1, RP4-816N1.8, RILPL2, RNF151, SPATC1, DDHD1, RP11-77H9.1, TIGD5, AC010731.6, CTD-2521M24.13, HELB, ALPK1, C5AR2, XAF1, LOXHD1, MDM4, OR6L2P, RNF149, RP11-124L9.2, ZNF8, FAM228B, SPATA31C1,
MXD1, AC156455.2, CCDC57, SLC27A1, ADGRE2, CLEC7A, TET2, PLEKHM1P1, OLA1P3, CREBRF, IQCF3, LRRC37A4P, GPR141, MS4A14, ZNF79, FPR2, NCF2, C5AR1, KAZALD1, CNOT6L, ADAM32, PTPRE, PEX39, IFFO1, ANKLE1,
CCDC30, CIMAP1A, TOGARAM2, RP11-44F14.1, FNDC8, PECAM1, GLT1D1, GSTT1, ARL11, EPB41L4A, LENEP, RP11-974F13.5, TRIM41, SPDYE16, TRIM73, VPS13B, CATSPERB, MSH4, PTPRZ1, DOCK8, BACH1, NPIPB9, SOFU1, AJM1, NFKBIZ,
GTF2IP12, LRMDA, PTPRC, XRN1, USP15, CALR3, ZNF814, NLRP12, SIRPD, PLXNC1, GBP4, STRC, FRK, TMEM154, IRAK3, FLI1, NSUN4, ST3GAL2, GPR179, MEGF9, RIPOR2, TSPAN16, RASGRP4, NTN3, CLK3,
AC004980.7, LRRC37A3, RP11-98J23.1, LYST, SPDYE21, PIK3CG, SPDYE2, STEAP4, NPIPB4, HTN1, TLR1, AKAP13, SP100, DNAH17, SLC24A4, ABC7-42404400C24.1, VNN3P, TRANK1, SPATA31C2, MPV17L, SOCS2, TLR8, CLEC2B, SUMO1P1, MYCT1,
DRC9, MX2, CCDC125, WFIKKN1, RP11-455G16.1, SPATA6L, COX20, ELF2, FCAR, SLC12A6, ACP4, RP11-10O17.1, ANKRD44, RP11-347C12.3, RP11-718B12.5, E4F1, LYN, NAIP, TFEC, LRRC37A2, GGCX, CHMP4BP1, MEIOC, ZNF446, MEFV,
ACSF3, GTF2IP20, RPAP2, ARHGAP26, FSCB, GCA, ACTL11P, CARD8, MYCBPAP, RNF125, RP11-69H7.2, CFLAR, ATP6V0A2, LILRA2, FAM153B, RXFP4, TREM1, CIMAP1B, CLEC4E, TLR4, ACOT11, B3GALT4, TBXAS1, C20orf173, PRAM1

Gene set: Retinal cone dystrophy 1
